Organism: Mus musculus
Source: miEAA, miRTarBase mature

microRNAs (15):
- mmu-miR-1188-5p
- mmu-miR-1264-3p
- mmu-miR-139-5p
- mmu-miR-140-5p
- mmu-miR-297b-3p
- mmu-miR-350-3p
- mmu-miR-466a-3p
- mmu-miR-466d-3p
- mmu-miR-466e-3p
- mmu-miR-466l-3p
- mmu-miR-466m-3p
- mmu-miR-466o-3p
- mmu-miR-467g
- mmu-miR-713
- mmu-miR-876-3p

microRNA set: Slc1a7
